Organism: Homo sapiens
Source: DSigDB
Evidence: PubChem bioassay activity

Targets (13):
- AR (androgen receptor): Ratio Potency (uM) 0.0184045 uM; Potency 0.0309 uM; Potency 0.0863 uM; Potency 0.1496 uM
- CYP19A1 (cytochrome P450 family 19 subfamily A member 1): Potency 26.6032 uM; Potency 27.306 uM
- ESR1 (estrogen receptor 1): Potency 12.2998 uM; Ratio Potency (uM) 32.1063 uM; Potency 48.5577 uM; ER Potency (uM) 58.829 uM
- IL1B (interleukin 1 beta)
- MDM2 (MDM2 proto-oncogene)
- MDM4 (MDM4 regulator of p53)
- NR1H4 (nuclear receptor subfamily 1 group H member 4)
- NR1I2 (nuclear receptor subfamily 1 group I member 2): Potency 39.8107 uM
- NR3C1 (nuclear receptor subfamily 3 group C member 1): Potency 5.3538 uM
- PPARD (peroxisome proliferator activated receptor delta)
- PPARG (peroxisome proliferator activated receptor gamma): Potency 39.8107 uM
- TDP1 (tyrosyl-DNA phosphodiesterase 1): Potency 5.8048 uM; Potency 7.3078 uM; Potency 8.4144 uM
- THRB (thyroid hormone receptor beta): Potency 28.1838 uM

Compound: spironolactone
